# positive regulation of ER-associated ubiquitin-dependent protein catabolic process (GO:1903071)

Organism: Homo sapiens
Source: miEAA, GO Annotations indirect mature

microRNAs (164):
hsa-miR-200c-3p, hsa-miR-4468, hsa-miR-4537, hsa-miR-6811-5p, hsa-miR-4763-3p, hsa-miR-4514, hsa-miR-4791, hsa-miR-6895-3p, hsa-miR-1238-3p, hsa-miR-939-3p, hsa-miR-6874-3p, hsa-miR-1914-5p, hsa-miR-3973, hsa-miR-484, hsa-miR-4796-3p, hsa-miR-5004-3p, hsa-miR-4673, hsa-miR-1292-3p, hsa-miR-20b-5p, hsa-let-7c-5p, hsa-miR-6165, hsa-miR-6860, hsa-miR-346, hsa-miR-510-5p, hsa-miR-6720-5p,
hsa-miR-539-5p, hsa-miR-627-3p, hsa-miR-3140-3p, hsa-miR-4277, hsa-let-7a-5p, hsa-miR-7-5p, hsa-miR-7110-3p, hsa-miR-4451, hsa-miR-544a, hsa-miR-98-5p, hsa-miR-4722-5p, hsa-miR-199a-5p, hsa-miR-103a-3p, hsa-let-7b-5p, hsa-miR-6849-3p, hsa-miR-210-3p, hsa-miR-6873-3p, hsa-miR-489-3p, hsa-miR-671-5p, hsa-miR-3168, hsa-miR-4500, hsa-miR-4668-3p, hsa-miR-519d-3p, hsa-miR-6511b-5p, hsa-miR-373-3p,
hsa-miR-4458, hsa-miR-615-3p, hsa-miR-17-5p, hsa-miR-6808-5p, hsa-miR-3665, hsa-miR-508-5p, hsa-miR-6514-3p, hsa-miR-4433a-3p, hsa-miR-4692, hsa-miR-142-5p, hsa-miR-3664-3p, hsa-miR-4680-5p, hsa-miR-6893-5p, hsa-miR-1261, hsa-let-7i-5p, hsa-miR-208a-5p, hsa-miR-124-3p, hsa-miR-661, hsa-miR-27b-3p, hsa-miR-3609, hsa-miR-16-5p, hsa-miR-194-5p, hsa-miR-4797-5p, hsa-miR-6516-5p, hsa-miR-106b-5p,
hsa-miR-5189-5p, hsa-miR-377-5p, hsa-miR-6831-5p, hsa-miR-136-5p, hsa-miR-7158-3p, hsa-miR-203a-3p, hsa-miR-6753-5p, hsa-miR-196a-3p, hsa-miR-6797-3p, hsa-miR-34a-5p, hsa-miR-1911-3p, hsa-miR-526b-3p, hsa-miR-5193, hsa-miR-548ah-5p, hsa-miR-4463, hsa-miR-203b-3p, hsa-miR-221-3p, hsa-miR-192-5p, hsa-miR-6858-3p, hsa-miR-670-3p, hsa-miR-6771-3p, hsa-miR-6792-3p, hsa-miR-4768-3p, hsa-miR-570-3p, hsa-miR-4662a-3p,
hsa-miR-374a-5p, hsa-miR-4517, hsa-miR-338-5p, hsa-miR-5586-3p, hsa-let-7g-5p, hsa-miR-208b-5p, hsa-miR-375-3p, hsa-miR-766-3p, hsa-miR-1207-5p, hsa-miR-148b-5p, hsa-miR-1285-3p, hsa-miR-4645-5p, hsa-let-7e-5p, hsa-miR-6086, hsa-miR-106a-5p, hsa-miR-193b-3p, hsa-miR-331-3p, hsa-miR-940, hsa-miR-6749-3p, hsa-miR-584-3p, hsa-let-7f-5p, hsa-miR-657, hsa-miR-100-5p, hsa-miR-3201, hsa-miR-660-3p,
hsa-miR-4482-3p, hsa-miR-455-3p, hsa-let-7d-5p, hsa-miR-29a-3p, hsa-miR-93-5p, hsa-miR-107, hsa-miR-766-5p, hsa-miR-144-3p, hsa-miR-6817-3p, hsa-miR-335-5p, hsa-miR-4786-3p, hsa-miR-1205, hsa-miR-6076, hsa-miR-873-5p, hsa-miR-577, hsa-miR-5584-3p, hsa-miR-4691-5p, hsa-miR-612, hsa-miR-27a-3p, hsa-miR-30d-5p, hsa-miR-106b-3p, hsa-miR-6811-3p, hsa-miR-520h, hsa-miR-520g-3p, hsa-miR-6894-3p,
hsa-miR-155-5p, hsa-miR-34b-5p, hsa-miR-759, hsa-miR-34c-5p, hsa-miR-26b-5p, hsa-miR-7151-5p, hsa-miR-20a-5p, hsa-miR-3187-5p, hsa-miR-3927-3p, hsa-miR-153-3p, hsa-miR-6512-3p, hsa-miR-132-5p, hsa-miR-6499-3p, hsa-miR-556-5p
